# GOBP_POSITIVE_REGULATION_OF_VASOCONSTRICTION

Organism: Homo sapiens
Source: MSigDB 2026.2.Hs, GO biological process

positive regulation of vasoconstriction

Members (28):
- AVPR1B (arginine vasopressin receptor 1B)
- HRH2 (histamine receptor H2)
- MYLK (myosin light chain kinase)
- ADRA1A (adrenoceptor alpha 1A)
- AVPR2 (arginine vasopressin receptor 2)
- AVPR1A (arginine vasopressin receptor 1A)
- OXTR (oxytocin receptor)
- FGB (fibrinogen beta chain)
- TBXAS1 (thromboxane A synthase 1)
- TRPM4 (transient receptor potential cation channel subfamily M member 4)
- GJA5 (gap junction protein alpha 5)
- FGG (fibrinogen gamma chain)
- HRH1 (histamine receptor H1)
- CAV1 (caveolin 1)
- F2R (coagulation factor II thrombin receptor)
- TACR1 (tachykinin receptor 1)
- ABL1 (ABL proto-oncogene 1, non-receptor tyrosine kinase)
- CD38 (CD38 molecule)
- CASR (calcium sensing receptor)
- FAAH (fatty acid amide hydrolase)
- TBXA2R (thromboxane A2 receptor)
- OXGR1 (oxoglutarate receptor 1)
- ADRA1D (adrenoceptor alpha 1D)
- MIR21 (microRNA 21)
- AVP (arginine vasopressin)
- HTR2A (5-hydroxytryptamine receptor 2A)
- FGA (fibrinogen alpha chain)
- SMTNL1 (smoothelin like 1)

Exact source: GO:0045907
